ribosome biogenesis
Homo sapiens, miEAA, miRPathDB GO Biological process mature

microRNAs (10):
- hsa-miR-16-5p
- hsa-miR-30a-5p
- hsa-miR-100-5p
- hsa-miR-92a-3p
- hsa-miR-149-5p
- hsa-miR-331-3p
- hsa-miR-615-3p
- hsa-let-7b-5p
- hsa-miR-484
- hsa-miR-935
